Compound: rapamycin
Organism: Homo sapiens
Source: DSigDB
Evidence: Therapeutic Target Database

Inhibitor (3):
- SOD1 (superoxide dismutase 1)
- MTOR (mechanistic target of rapamycin kinase)
- FKBP1A (FKBP prolyl isomerase 1A)

Antagonist (1):
OPRK1

Drug s (1):
MTOR
